PMC7381543 F2
Homo sapiens, Enrichr library PFOCR Pathways 2023

Study: PMC7381543
Set type: genes read from a pathway figure of a published paper
Resource: https://pfocr.wikipathways.org/

Genes (24):
DNMT3A, P2RX7, PDK1, CD86, CD27, IL27, FOXO1, CD4, KLRG1, CXCR3, BCL6, STAT3, LEF1, CD70, CD80, ID2, STAT1, EOMES, IL21, STAT4, TET2, CD40, APC, CD28
